Organism: Gallus gallus
Source: miRDB v6.0
Method: targets predicted by MirTarget, scored from 50 to 100; a score above 80 is most likely real

Predicted targets, score 80 to 90 (30):
B3GNT5, C5, DDX3X, DENND4C, DIP2B, ERO1A, EXOC5, GPAT3, GPC5, GUCA2B, GYS2, HGF, IDS, KIF3B, LOC107049158, MLX, ORAOV1, PDE7B, RAD54L, RHOH, RIPK3, SCARB1, SGCD, SLC7A14, SLC7A6OS,
SNAP47, SV2B, TMEM97, TOP1, YME1L1

Predicted targets, score 90 to 100 (9):
GINS3, LOC427470, DCXR, MANEAL, MCOLN2, PSMD5, CAB39, LOC428824, UBLCP1

Transcript models since retired from RefSeq, score 80 or more (16):
- XM_001233671
- XM_004939091
- XM_004949695
- XM_015274645
- XM_015280196
- XM_015284758
- XM_015289101
- XM_015289112
- XM_015291415
- XM_015291416
- XM_015291547
- XM_015293903
- XM_015293904
- XM_015293906
- XM_417506
- XM_424482

microRNA: gga-miR-7470-5p
